Organism: Mus musculus
Source: miEAA, NPInter mature

microRNAs (7):
mmu-miR-143-3p, mmu-miR-18a-5p, mmu-miR-18b-5p, mmu-miR-351-5p, mmu-miR-384-3p, mmu-miR-6394, mmu-miR-7a-5p

microRNA set: NONMMUG034570
